# somite 21

Organism: Danio rerio
Source: FishEnrichr library Phenotype GeneRIF Predicted zscore
Set type: genes predicted for the term from their co-expression with genes already linked to it

Genes (47):
abrab, aicda, bmp10, cdh5, cmlc1, dhh, dll4, draxina, egfra, epas1b, flt1, fosl2, gna12a, heg1, hspa12b, hspb11, igf2b, il6st, kdr, klf2b, ldb2a, mef2cb, msna, mul2, nkx2-5,
notch1b, p2rx3a, popdc2, pth4, rhoua, rnf207b, scube1, sele, smad3a, smad9, spry4, tafazzin, tbx15, tfpi2, tgfb1a, tie1, tmem88a, tnfrsf1a, tnni1a, tnnt2a, trpv4, urp1
